Organism: Homo sapiens
Source: Enrichr library Azimuth 2023
Set type: marker genes of a cell type
Resource: https://azimuth.hubmapconsortium.org/

Genes (9):
ADAMTS17, BCL11A, LRP1B, MSRA, MYO5B, PVALB, RNF144B, RPH3AL, SOX1-OT

Set: Motor Cortex-cluster-PVALB+ RPH3AL+ Layer 2-5 GABAergic Neuron
